# receptor internalization

Organism: Bos taurus
Source: Gene Ontology annotations
Aspect: biological process
Evidence codes: IBA biological aspect of ancestor; IDA direct assay; IEA electronic annotation; IMP mutant phenotype; ISS sequence or structural similarity; TAS traceable author statement

A receptor-mediated endocytosis process that results in the movement of receptors from the plasma membrane to the inside of the cell. The process begins when cell surface receptors are monoubiquitinated following ligand-induced activation. Receptors are subsequently taken up into endocytic vesicles from where they are either targeted to the lysosome or vacuole for degradation or recycled back to the plasma membrane.

Genes annotated directly (9):
- FCER1G (Fc epsilon receptor Ig): involved in, ISS; IEA
- ARRB2 (arrestin beta 2): involved in, IMP PMID:10022830; TAS PMID:10022830; IEA
- ARRB1 (arrestin beta 1): involved in, TAS PMID:10022830
- CALCRL (calcitonin receptor like receptor): involved in, IDA PMID:15613468; IEA
- NEDD4 (NEDD4 E3 ubiquitin protein ligase): involved in, IBA; IEA
- DNM2 (dynamin 2): involved in, IBA
- HGS (hepatocyte growth factor-regulated tyrosine kinase substrate): involved in, IBA
- SNX1 (sorting nexin 1): involved in, IEA; ISS
- CD9 (CD9 molecule): involved in, IEA; ISS

Genes annotated directly: involved in, IEA (12):
GRK2, GRK4, RAMP3, AP2M1, PICALM, TFRC, SYK, SNCA, GRB2, CXCL8, RAMP2, RAB31

Genes annotated directly: involved in, ISS (5):
- CD81 (CD81 molecule)
- ITGB1 (integrin subunit beta 1)
- ITGB2 (integrin subunit beta 2)
- CD36 (CD36 molecule (CD36 blood group))
- CAV1 (caveolin 1)

Further genes annotated to more specific terms (7):
AP2B1, AP3M1, ARR3, DRD3, LMBRD1, MYO6, SAG

Identifier: GO:0031623
Parent terms: is a receptor-mediated endocytosis
Child terms with annotated genes: G protein-coupled receptor internalization (6); insulin receptor internalization (1); neurotransmitter receptor internalization (4)
